Organism: Mus musculus
Source: MSigDB 2026.2.Mm, Mammalian Phenotype Ontology

Members (7):
- Akap12 (A kinase anchor protein 12)
- Cyp19a1 (cytochrome P450, family 19, subfamily a, polypeptide 1)
- Eaf2 (ELL associated factor 2)
- Fgfr2 (fibroblast growth factor receptor 2)
- Lhcgr (luteinizing hormone/choriogonadotropin receptor)
- Scrib (scribbled planar cell polarity)
- Upk1a (uroplakin 1A)

Set: MP_INCREASED_PROSTATE_GLAND_WEIGHT
greater than average weight of the gland in males that secretes part of the seminiferous fluid
Exact source: MP:0004961
